Choroid_plexus
Homo sapiens, Enrichr library Jensen TISSUES

Set type: genes or proteins expressed in a tissue or cell type
Resource: http://tissues.jensenlab.org/

Genes (11):
- ARSJ (arylsulfatase family member J)
- CLIC6 (CLIC family member 6)
- E2F5 (E2F transcription factor 5)
- FOXJ1 (forkhead box J1)
- KCNJ13 (potassium inwardly rectifying channel subfamily J member 13)
- PRLR (prolactin receptor)
- RSPH9 (radial spoke head component 9)
- SLC46A1 (solute carrier family 46 member 1)
- SLC4A10 (solute carrier family 4 member 10)
- SLC4A5 (solute carrier family 4 member 5)
- SLC4A7 (solute carrier family 4 member 7)
